Gene list: lamellipodium assembly (GO:0030032)
Species: Drosophila melanogaster
Database: FlyEnrichr library GO Biological Process GeneRIF Predicted zscore
Set type: genes predicted for the term from their co-expression with genes already linked to it

Genes (37):
trr, arm, CoRest, east, Su(z)12, Chro, Polr2A, mbt, H, nito, polybromo, Src42A, vimar, mld, XNP, enok, Sos, hop, BRWD3, Nup153, inc, cg, gro, pod1, pzg,
woc, Deaf1, snama, drosha, Mi-2, hang, cos, dx, Bap170, Tlk, Rox8, Girdin
